GO0006907 pinocytosis
Mus musculus, miEAA, miRWalk GO mature

microRNAs (2):
- mmu-miR-124-3p
- mmu-let-7b-5p
